# meningoencephalitis

Organism: Xenopus tropicalis
Source: Alliance of Genome Resources disease annotations
Evidence codes: IEA electronic annotation

A central nervous system disease that involves encephalitis which occurs along with meningitis.

Associated genes (1):
- aif1l (allograft inflammatory factor 1-like): marker via orthology, IEA based on Aif1 (Rno)

Identifier: DOID:10554
Synonyms: Cerebromeningitides; Cerebromeningitis; Encephalomeningitides; Encephalomeningitis; Meningoencephalitides
Parent terms: is a Central Nervous System Infections; is a Central Nervous System Viral Diseases; is a meningitis; is a encephalitis
